vasoconstrictor
Homo sapiens, Harmonizome dataset GeneRIF Biological Term Annotations

Set type: biological term
Association: gene-biological term associations from literature-supported statements describing functions of genes
Measurement: association by literature curation

Genes (17):
- ACE2 (angiotensin converting enzyme 2)
- ADRB2 (adrenoceptor beta 2)
- AGT (angiotensinogen)
- ANO1 (anoctamin 1)
- APPL1 (adaptor protein, phosphotyrosine interacting with PH domain and leucine zipper 1)
- EDN1 (endothelin 1)
- EDNRA (endothelin receptor type A)
- EDNRB (endothelin receptor type B)
- KCNMA1 (potassium calcium-activated channel subfamily M alpha 1)
- KISS1 (KiSS-1 metastasis suppressor)
- MAPK1 (mitogen-activated protein kinase 1)
- MAPK3 (mitogen-activated protein kinase 3)
- NOS3 (nitric oxide synthase 3)
- RARRES2 (retinoic acid receptor responder 2)
- ROCK1 (Rho associated coiled-coil containing protein kinase 1)
- TBXA2R (thromboxane A2 receptor)
- UTS2 (urotensin 2)
